Gene set: g1/s transition of mitotic cell cycle
Species: Homo sapiens
Database: Harmonizome dataset GO Biological Process Annotations 2015
Description: The mitotic cell cycle transition by which a cell in G1 commits to S phase. The process begins with the build up of G1 cyclin-dependent kinase (G1 CDK), resulting in the activation of transcription of G1 cyclins. The process ends with the positive feedback of the G1 cyclins on the G1 CDK which commits the cell to S phase, in which DNA replication is initiated. (Gene Ontology, GO_0000082)
Link: http://amigo.geneontology.org/amigo/term/GO:0000082
Set type: biological process

Genes (150):
ACVR1, ACVR1B, BCAT1, CACUL1, CAMK2A, CAMK2B, CAMK2G, CCNA1, CCNB1, CCND1, CCNE1, CCNE2, CCNH, CDC25A, CDC34, CDC45, CDC6, CDC7, CDCA5, CDK1, CDK2, CDK3, CDK4, CDK6, CDK7,
CDKN1A, CDKN1B, CDKN2A, CDKN2C, CDKN2D, CDKN3, CDT1, CKS1B, CRLF3, CUL1, CUL2, CUL3, CUL4A, CUL5, DBF4, DHFR, E2F1, EIF4E, EIF4EBP1, FBXO5, GPR132, GSPT1, HINFP, ID4, INHBA,
IQGAP3, ITGB1, LATS2, MCM10, MCM2, MCM3, MCM4, MCM5, MCM6, MCM7, MCM8, MNAT1, MYB, NFATC1, ORC1, ORC2, ORC3, ORC4, ORC5, ORC6, PCNA, PHF8, PIM2, PKMYT1, PLK2,
PLK3, POLA1, POLA2, POLE, POLE2, PPAT, PPP3CA, PPP6C, PRIM1, PRIM2, PSMA1, PSMA2, PSMA3, PSMA4, PSMA5, PSMA6, PSMA7, PSMB1, PSMB10, PSMB2, PSMB3, PSMB4, PSMB5, PSMB6, PSMB7,
PSMB8, PSMB9, PSMC1, PSMC2, PSMC3, PSMC4, PSMC5, PSMC6, PSMD1, PSMD10, PSMD11, PSMD12, PSMD13, PSMD14, PSMD2, PSMD3, PSMD4, PSMD5, PSMD6, PSMD7, PSMD8, PSMD9, PSME1, PSME2, PSME3,
PSMF1, RB1, RBBP8, RCC1, RHOU, RPA1, RPA2, RPA3, RPA4, RPS27A, RPS6, RPS6KB1, RRM2, SKP1, SKP2, SPDYA, TFDP1, TFDP3, TRIM71, TYMS, UBA52, UBB, UBC, USP37, WEE1
